Organism: Drosophila melanogaster
Source: Alliance of Genome Resources curated wild-type expression

Genes expressed here (1):
- dpr10 (defective proboscis extension response 10): (embryonic stage 15, in situ reporter) PMID:30714906; (embryonic stage 16, in situ reporter) PMID:30714906; 1 more

Further genes annotated to more specific terms (9):
- caps (capricious)
- Ip6k (Inositol hexakisphosphate kinase)
- mtSSB (mitochondrial single stranded DNA-binding protein)
- nau (nautilus)
- Poxm (Pox meso)
- rost (rolling stone)
- shakB (shaking B)
- side-IV (sidestep IV)
- Tl (Toll)

Structure: ventral oblique muscle 4
Fourth-most dorsal of the ventral oblique muscles, found in embryonic/larval abdominal segments 1-7 only. Its posterior end is attached to the posterior intrasegmental apodeme (ina2) of the segment immediately posterior to its segment of origin (Campos-Ortega and Hartenstein, 1985).
Identifier: FBbt:00058447
Synonyms: A1-7 ventral oblique muscle 4; abdominal ventral oblique muscle 4; muscle 15; muscle 15 - ventral external oblique; ventral external oblique 4; veo4
Parent terms: is a intersegmental muscle; is a A1-7 ventral oblique muscle
Child terms with annotated genes: muscle cell of ventral oblique muscle 4 (9); abdominal 1 ventral oblique muscle 4 (2); abdominal 2 ventral oblique muscle 4 (1); abdominal 7 ventral oblique muscle 4 (3)
